Organism: Homo sapiens
Source: MSigDB 2026.2.Hs, KEGG legacy pathways

Members (55):
- APC (APC regulator of Wnt signaling pathway)
- APC2 (APC regulator of Wnt signaling pathway 2)
- AXIN1 (axin 1)
- AXIN2 (axin 2)
- BMP2 (bone morphogenetic protein 2)
- BMP4 (bone morphogenetic protein 4)
- CTNNB1 (catenin beta 1)
- DVL1 (dishevelled segment polarity protein 1)
- DVL2 (dishevelled segment polarity protein 2)
- DVL3 (dishevelled segment polarity protein 3)
- FZD1 (frizzled class receptor 1)
- FZD10 (frizzled class receptor 10)
- FZD2 (frizzled class receptor 2)
- FZD3 (frizzled class receptor 3)
- FZD4 (frizzled class receptor 4)
- FZD5 (frizzled class receptor 5)
- FZD6 (frizzled class receptor 6)
- FZD7 (frizzled class receptor 7)
- FZD8 (frizzled class receptor 8)
- FZD9 (frizzled class receptor 9)
- GLI1 (GLI family zinc finger 1)
- GLI2 (GLI family zinc finger 2)
- GLI3 (GLI family zinc finger 3)
- GSK3B (glycogen synthase kinase 3 beta)
- HHIP (hedgehog interacting protein)
- LEF1 (lymphoid enhancer binding factor 1)
- PTCH1 (patched 1)
- PTCH2 (patched 2)
- SHH (sonic hedgehog signaling molecule)
- SMO (smoothened, frizzled class receptor)
- STK36 (serine/threonine kinase 36)
- SUFU (SUFU negative regulator of hedgehog signaling)
- TCF7 (transcription factor 7)
- TCF7L1 (transcription factor 7 like 1)
- TCF7L2 (transcription factor 7 like 2)
- TP53 (tumor protein p53)
- WNT1 (Wnt family member 1)
- WNT10A (Wnt family member 10A)
- WNT10B (Wnt family member 10B)
- WNT11 (Wnt family member 11)
- WNT16 (Wnt family member 16)
- WNT2 (Wnt family member 2)
- WNT2B (Wnt family member 2B)
- WNT3 (Wnt family member 3)
- WNT3A (Wnt family member 3A)
- WNT4 (Wnt family member 4)
- WNT5A (Wnt family member 5A)
- WNT5B (Wnt family member 5B)
- WNT6 (Wnt family member 6)
- WNT7A (Wnt family member 7A)
- WNT7B (Wnt family member 7B)
- WNT8A (Wnt family member 8A)
- WNT8B (Wnt family member 8B)
- WNT9A (Wnt family member 9A)
- WNT9B (Wnt family member 9B)

Gene list: KEGG_BASAL_CELL_CARCINOMA
Basal cell carcinoma. The development of basal cell carcinoma is associated with constitutive activation of sonic hedgehog signaling. Normally, ligand-dependent signaling by Hedgehog (Hh) homologs proceeds through binding to the Patched receptor. This binding relieves the Patched-mediated inhibition of signaling through the Smoothened (SMOH) gene product. This signaling ultimately results in the dissociation of the Gli1 transcription factor from an inhibitory complex in the cytoplasm, its subsequent translocation to the nucleus, and activation of target gene expression. The mutations in SMOH, PTCH1, and SHH in BCCs result in continuous activation of target genes. At a cellular level, sonic hedgehog signaling promotes cell proliferation. Mutations in TP53 are also found with high frequency (>50%) in sporadic BCC.
Exact source: hsa05217
